# Spleen_CT1_Hematopoetic Stem Cell

Organism: Homo sapiens
Source: Harmonizome dataset HuBMAP ASCT+B Annotations
Set type: cell type
Association: gene-cell type associations from curated genetic association studies
Measurement: association by various assays and literature curation

Genes (8):
IGLL1 HPGDS CD38 SOX4 CD34 THY1 CPA3 CD19

Link: http://purl.obolibrary.org/obo/CL_0000037
